EPHA3 (EPH receptor A3)
Homo sapiens, KEA3, prePPI library

Content: binding partners predicted by PrePPI

Interacting proteins (440):
A2M, ABI1, ABL1, ABL2, ACVR1, ACVR1C, ACVR2A, ADAM10, ADIPOQ, ADORA1, ADRB1, ADRB2, AHSG, AIPL1, AKT1, AKT2, AKT3, ALK, APCS, APP, AR, ARAF, ARRB2, ATXN1, AURKA,
AXL, B2M, BARD1, BCL2, BICC1, BLK, BMPR1B, BMPR2, BMX, BRAF, BRCA1, BTK, C1QB, C1R, C3, C4BPA, C5, CALCOCO2, CAMK1, CAMK1D, CAMK2A, CAMK2D, CAMK2G, CAMK4, CAMKK2,
CASP3, CASP6, CASP8, CCKAR, CCL5, CCNA1, CCNA2, CCNB1, CCND1, CCND2, CCND3, CCNE1, CCNF, CCNG1, CCNT1, CD200R1, CD7, CD8A, CDC42BPA, CDK1, CDK14, CDK18, CDK2, CDK4, CDK5,
CDK5R1, CDK6, CDK8, CDK9, CDKL1, CDKL3, CDKN2A, CEACAM21, CEBPA, CEBPB, CFD, CFH, CFI, CFTR, CHUK, CIDEA, CLK4, CNKSR1, CNKSR3, CNR1, CRK, CRP, CSF1R, CSK, CSNK1E,
CSNK2A1, CSNK2A3, CTNNB1, CTNNBIP1, CUBN, DAPK1, DAPK2, DBH, DCLK1, DCLK2, DDHD2, DDR1, DDR2, DGKD, DHH, DNAJA3, DRD2, EFNA1, EFNA2, EFNA3, EFNA4, EFNA5, EFNB1, EFNB2, EFNB3,
EGFR, EIF2AK2, EIF2AK3, EP300, EPHA1, EPHA10, EPHA2, EPHA3, EPHA4, EPHA5, EPHA6, EPHA7, EPHA8, EPHB1, EPHB2, EPHB3, EPHB4, EPHB6, ERBB2, ERBB3, ERBB4, ERG, ERN2, ESR1, F2,
F2R, F3, F8, FCER1A, FES, FGF7, FGFR1, FGFR2, FGFR3, FGFR4, FGR, FLNA, FLT1, FLT3, FLT4, FN1, FNDC1, FOXA2, FRK, FRMD4B, FYN, GH1, GHR, GNAO1, GRB10,
GRB2, GRB7, GRK1, GRK2, GRK3, GRK4, GRK5, GRK6, GSK3A, GSK3B, HCK, HDAC4, HLA-DRA, HSPA4, HTR2A, IFNLR1, IGF1R, IHH, IKBKB, IL12RB2, IL1A, IL1B, IL1R1, IL20RB, IL22,
IL27RA, IL6, IL6R, IL6ST, ILK, INPP5D, INPPL1, INS, INSR, INSRR, IRAK1, IRAK2, IRAK3, IRS2, ITGA2, ITGA4, ITGB1, ITGB2, ITGB3, ITK, JAK1, JAK2, JAK3, KALRN, KDM6B,
KDR, KIT, L3MBTL3, LCK, LCP2, LIFR, LILRB1, LIMK1, LMTK3, LRRK1, LRRK2, LTK, LYN, MAP2K1, MAP2K2, MAP2K7, MAP3K10, MAP3K11, MAP3K12, MAP3K3, MAP3K4, MAP3K5, MAP3K6, MAP3K7, MAP3K8,
MAP4K3, MAP4K4, MAPK1, MAPK10, MAPK3, MAPK8, MAPK8IP1, MAPK8IP3, MAPKAPK5, MARK1, MARK2, MASP1, MBL2, MDM2, MEF2C, MET, MINK1, MST1R, MUSK, MYLK, MYLK2, NCK1, NCK2, NEK3, NF1,
NFKBIA, NOX4, NPM1, NR3C1, NRK, NRP1, NTRK1, NTRK2, NTRK3, NUAK1, NUB1, ORM1, OSMR, PAK1, PAK3, PAK5, PARD3B, PDGFRA, PDGFRB, PDPK1, PHKG2, PIK3R1, PIK3R3, PIM1, PLA2G4A,
PLA2G5, PLCG2, PLS3, POMK, PPARG, PPARGC1A, PPFIA2, PRKAA1, PRKACA, PRKACB, PRKCA, PRKCB, PRKCD, PRKCE, PRKCI, PRKCQ, PRKCZ, PRKD1, PRKG1, PSKH1, PTEN, PTGER3, PTGS2, PTK2, PTK2B,
PTK6, PTK7, PTPN11, PTPRG, PTPRT, PXK, RAF1, RBM18, REG3A, REG3G, RELA, RET, RIPK1, RIPK2, ROCK1, ROCK2, ROR1, ROR2, ROS1, RPA1, RPS6KA5, RPS6KA6, RPS6KB1, RUFY1, RUFY2,
RYK, SAAL1, SAMD10, SAMD11, SAMD12, SAMD14, SAMD3, SAMD7, SAMD9, SAMHD1, SAMSN1, SARM1, SCML4, SELE, SGK2, SGK3, SH2B2, SHANK2, SHC1, SHC3, SHH, SIK2, SIK3, SLC27A1, SMAD3,
SNCA, SOCS1, SOCS3, SOCS5, SP100, SPP1, SRC, SRMS, SRPK1, SRPK2, STAT1, STAT3, STAT5A, STAT5B, STAT6, STK11, STK25, STK3, STK38, STK38L, STKLD1, STYK1, SUMO2, SYK, TAOK2,
TBK1, TEC, TEK, TERF1, TERF2, TEX14, TFRC, TGFBR1, TIE1, TMEM231, TNF, TNFRSF11A, TNFSF11, TNIK, TNK1, TNK2, TP53, TP73, TRAF6, TRIB1, TRIB2, TRIB3, TSC2, TXK, TYK2,
UBD, ULK1, ULK2, VCAM1, VEGFA, VSIG4, WNK2, YES1, YWHAB, YWHAE, YWHAG, YWHAQ, YWHAZ, ZAP70, ZEB2
